Organism: Bos taurus
Source: Gene Ontology annotations
Aspect: biological process
Evidence codes: IBA biological aspect of ancestor; IDA direct assay; IEA electronic annotation; ISS sequence or structural similarity

Genes annotated directly (10):
- CASP6 (caspase 6): involved in, ISS
- CGAS (cyclic GMP-AMP synthase): involved in, ISS; IBA
- HSP90AA1 (heat shock protein 90 alpha family class A member 1): involved in, ISS
- IKBKE (inhibitor of nuclear factor kappa B kinase subunit epsilon): involved in, IBA
- NLRC4 (NLR family CARD domain containing 4): involved in, IEA; ISS
- NLRP1 (NLR family pyrin domain containing 1): involved in, IBA
- PQBP1 (polyglutamine binding protein 1): involved in, ISS
- PYCARD (PYD and CARD domain containing): involved in, IBA; IEA
- STING1 (stimulator of interferon response cGAMP interactor 1): involved in, IEA; ISS; IBA
- TLR9 (toll like receptor 9): involved in, IDA PMID:25686612; IEA

Genes annotated directly: involved in, IEA (12):
- HEXIM1 (HEXIM P-TEFb complex subunit 1)
- IFI16 (interferon gamma inducible protein 16)
- MATR3 (matrin 3)
- RBM14 (RNA binding motif protein 14)
- SFPQ (splicing factor proline and glutamine rich)
- SIN3A (SIN3 transcription regulator family member A)
- TBK1 (TANK binding kinase 1)
- TLR7 (toll like receptor 7)
- XRCC5 (X-ray repair cross complementing 5)
- XRCC6 (X-ray repair cross complementing 6)
- ZCCHC3 (zinc finger CCHC-type containing 3)
- ZNFX1 (zinc finger NFX1-type containing 1)

Further genes annotated to more specific terms (66):
- A0AAA9SGW7
- ALPK1 (alpha kinase 1)
- CD14 (CD14 molecule)
- CD274 (CD274 molecule)
- CHADL (chondroadherin like)
- CLEC7A (C-type lectin domain containing 7A)
- DDX41 (DEAD-box helicase 41)
- DHX58 (DExH-box helicase 58)
- ECSIT (ECSIT signaling integrator)
- HAVCR2 (hepatitis A virus cellular receptor 2)
- HMGB1 (high mobility group box 1)
- IFIH1 (interferon induced with helicase C domain 1)
- INAVA (innate immunity activator)
- IRAK1 (interleukin 1 receptor associated kinase 1)
- IRAK4 (interleukin 1 receptor associated kinase 4)
- IRF3 (interferon regulatory factor 3)
- IRF5 (interferon regulatory factor 5)
- IRF7 (interferon regulatory factor 7)
- KLRC1 (killer cell lectin-like receptor subfamily C, member 1)
- KLRD1 (killer cell lectin-like receptor subfamily D, member 1)
- LACC1 (laccase domain containing 1)
- LBP (lipopolysaccharide binding protein)
- LOC100848575 (killer cell lectin-like receptor subfamily E member 1)
- LOC101905403 (killer cell lectin-like receptor subfamily I member 1)
- LOC513869 (NKG2-A/NKG2-B type II integral membrane protein)
- LY96 (lymphocyte antigen 96)
- MAPKAPK2 (MAPK activated protein kinase 2)
- MAPKAPK3 (MAPK activated protein kinase 3)
- MAVS (mitochondrial antiviral signaling protein)
- MBL2 (mannose binding lectin 2)
- MYD88
- NFKBIZ (NFKB inhibitor zeta)
- NKG2C (NKG2C protein)
- NLRP3 (NLR family pyrin domain containing 3)
- NMI (N-myc and STAT interactor)
- NOD1 (nucleotide binding oligomerization domain containing 1)
- NOD2 (nucleotide binding oligomerization domain containing 2)
- NR1H4 (nuclear receptor subfamily 1 group H member 4)
- OTULIN (OTU deubiquitinase with linear linkage specificity)
- PLCG2 (phospholipase C gamma 2)
- PRKCE (protein kinase C epsilon)
- RAB11FIP2 (RAB11 family interacting protein 2)
- RELA (RELA proto-oncogene, NF-kB subunit)
- RIPK2 (receptor interacting serine/threonine kinase 2)
- RNF135 (ring finger protein 135)
- RNF144A (ring finger protein 144A)
- RNF34 (ring finger protein 34)
- S100A14 (S100 calcium binding protein A14)
- SYK (spleen associated tyrosine kinase)
- TICAM1 (TIR domain containing adaptor molecule 1)
- TICAM2 (TIR domain containing adaptor molecule 2)
- TIFA (TRAF interacting protein with forkhead associated domain)
- TIFAB (TIFA inhibitor)
- TIRAP (TIR domain containing adaptor protein)
- TLR10 (toll like receptor 10)
- TLR2 (toll like receptor 2)
- TLR3 (toll like receptor 3)
- TLR4 (toll like receptor 4)
- TLR5 (toll like receptor 5)
- TLR6 (toll like receptor 6)
- TLR8 (toll like receptor 8)
- TNIP2 (TNFAIP3 interacting protein 2)
- TRAF3IP3 (TRAF3 interacting protein 3)
- TRAF6 (TNF receptor associated factor 6)
- TYROBP (transmembrane immune signaling adaptor TYROBP)
- UNC93B1 (unc-93 homolog B1, TLR signaling regulator)

GO term: activation of innate immune response
Any process that initiates an innate immune response. Innate immune responses are defense responses mediated by germline encoded components that directly recognize components of potential pathogens. Examples of this process include activation of the hypersensitive response of Arabidopsis thaliana and activation of any NOD or TLR signaling pathway in vertebrate species.
Identifier: GO:0002218
Parent terms: is a activation of immune response; is a positive regulation of innate immune response
Child terms with annotated genes: innate immune response-activating signaling pathway (73)
